FACT complex
Aspergillus nidulans FGSC A4, Gene Ontology annotations

A histone chaperone complex that facilitates nucleosome disassembly and reassembly upon DNA or RNA polymerase passage.

Identifier: GO:0035101
Synonyms: Facilitates chromatin transcription complex
Parent terms: is a transcription elongation factor complex; part of chromatin
Aspect: cellular component
Evidence codes: IBA biological aspect of ancestor; IEA electronic annotation

Genes annotated directly (2):
- pob3: part of, IBA; IEA
- spt16 (chromatin-remodeling protein SPT16): part of, IBA; IEA
